Gene set: arf6
Species: Homo sapiens
Database: Harmonizome dataset GeneRIF Biological Term Annotations
Description: ADP-ribosylation factor 6. This gene encodes a member of the human ARF gene family, which is part of the RAS superfamily. The ARF genes encode small guanine nucleotide-binding proteins that stimulate the ADP-ribosyltransferase activity of cholera toxin and play a role in vesicular trafficking and as activators of phospholipase D. The product of this gene is localized to the plasma membrane, and regulates vesicular trafficking, remodelling of membrane lipids, and signaling pathways that lead to actin remodeling. A pseudogene of this gene is located on chromosome 7. [provided by RefSeq, Jul 2008] (NCBI Entrez Gene Database, 382)
Set type: biological term
Association: gene-biological term associations from literature-supported statements describing functions of genes
Measurement: association by literature curation

Genes (71):
- MICALL1 (MICAL like 1)
- CYTH1 (cytohesin 1)
- ACAP2 (ArfGAP with coiled-coil, ankyrin repeat and PH domains 2)
- PSD (pleckstrin and Sec7 domain containing)
- TIRAP (TIR domain containing adaptor protein)
- UGCG (UDP-glucose ceramide glucosyltransferase)
- CYTH2 (cytohesin 2)
- P2RY1 (purinergic receptor P2Y1)
- P2RY12 (purinergic receptor P2Y12)
- EGFR (epidermal growth factor receptor)
- GRB2 (growth factor receptor bound protein 2)
- DNM2 (dynamin 2)
- SMAP1 (small ArfGAP 1)
- MAGI2 (membrane associated guanylate kinase, WW and PDZ domain containing 2)
- AGAP1 (ArfGAP with GTPase domain, ankyrin repeat and PH domain 1)
- ELMO1 (engulfment and cell motility 1)
- YWHAQ (tyrosine 3-monooxygenase/tryptophan 5-monooxygenase activation protein theta)
- ARHGAP24 (Rho GTPase activating protein 24)
- IQSEC1 (IQ motif and Sec7 domain ArfGEF 1)
- ERBB3 (erb-b2 receptor tyrosine kinase 3)
- EDN1 (endothelin 1)
- KCNH2 (potassium voltage-gated channel subfamily H member 2)
- PDCD6IP (programmed cell death 6 interacting protein)
- EPHA2 (EPH receptor A2)
- HERC1 (HECT and RLD domain containing E3 ubiquitin protein ligase family member 1)
- SEMA3E (semaphorin 3E)
- ASAP3 (ArfGAP with SH3 domain, ankyrin repeat and PH domain 3)
- CCDC120 (coiled-coil domain containing 120)
- B2M (beta-2-microglobulin)
- TLR4 (toll like receptor 4)
- SDCBP (syndecan binding protein)
- PLD2 (phospholipase D2)
- ADCYAP1R1 (ADCYAP receptor type I)
- CNKSR3 (CNKSR family member 3)
- XPO1 (exportin 1)
- RRAS (RAS related)
- RAB11FIP3 (RAB11 family interacting protein 3)
- USP6 (ubiquitin specific peptidase 6)
- HTR2A (5-hydroxytryptamine receptor 2A)
- ITGB1 (integrin subunit beta 1)
- PACS1 (phosphofurin acidic cluster sorting protein 1)
- ACAP1 (ArfGAP with coiled-coil, ankyrin repeat and PH domains 1)
- OPRM1 (opioid receptor mu 1)
- ARAP2 (ArfGAP with RhoGAP domain, ankyrin repeat and PH domain 2)
- ADAP1 (ArfGAP with dual PH domains 1)
- KALRN (kalirin RhoGEF kinase)
- PSD3 (pleckstrin and Sec7 domain containing 3)
- RCC2 (regulator of chromosome condensation 2)
- RAC1 (Rac family small GTPase 1)
- SPAG9 (sperm associated antigen 9)
- AGTR1 (angiotensin II receptor type 1)
- IL15RA (interleukin 15 receptor subunit alpha)
- EXOC5 (exocyst complex component 5)
- SHC1 (SHC adaptor protein 1)
- IKBKG (inhibitor of nuclear factor kappa B kinase regulatory subunit gamma)
- WNT5A (Wnt family member 5A)
- RAB11A (RAB11A, member RAS oncogene family)
- FLT1 (fms related receptor tyrosine kinase 1)
- KIF23 (kinesin family member 23)
- RAB11FIP4 (RAB11 family interacting protein 4)
- DOCK1 (dedicator of cytokinesis 1)
- ARAP1 (ArfGAP with RhoGAP domain, ankyrin repeat and PH domain 1)
- PLXND1 (plexin D1)
- GNAQ (G protein subunit alpha q)
- ARF1 (ARF GTPase 1)
- IPCEF1 (interaction protein for cytohesin exchange factors 1)
- ARF6 (ARF GTPase 6)
- GIT1 (GIT ArfGAP 1)
- RAB35 (RAB35, member RAS oncogene family)
- IL15 (interleukin 15)
- MYD88 (MYD88 innate immune signal transduction adaptor)
